# erythrophore differentiation

Organism: Mus musculus
Source: Gene Ontology annotations
Aspect: biological process
Evidence codes: IMP mutant phenotype

The process in which a relatively unspecialized cell acquires the specialized features of an erythrophore cell. Erythrophores are pigment cells derived from the neural crest. They contain pteridine and/or carotenoid pigments in structures called pterinosomes or erythrosomes. This gives them an orange to red appearance.

Genes annotated directly (1):
- Sod2 (superoxide dismutase 2, mitochondrial): acts upstream of or within, IMP PMID:15205258

Identifier: GO:0048773
Synonyms: erythrophore cell differentiation
Parent terms: is a pigment cell differentiation
